progeria
Homo sapiens, Harmonizome dataset DISEASES Text-mining Gene-Disease Association Evidence Scores

OMIM mapping confirmed by DO. [SN]. (Human Disease Ontology, DOID_3911)

Set type: disease
Association: gene-disease associations from automated text-mining of biomedical literature
Measurement: association by text-mining

Genes (130):
LMNA, ZMPSTE24, LMNB1, WRN, SUN1, EMD, BANF1, LMNB2, PGBD3, XPA, PGGT1B, RCE1, GTF2H4, GGT2P, ERCC4, PCGF2, ICMT, TPR, TRDMT1, NUP107, SRSF6, NDC1, ERCC2, PODXL, BSCL2,
ERCC1, B4GALT3, GGT1, ING1, GORAB, NCAPD3, SUV39H1, ATM, SF1, NAP1L1, LBR, H2AX, TAF10, CHURC1, PDGFA, PYCR1, GPS1, ALDH18A1, RANBP1, PNPT1, NAT10, PRELP, SIRT1, UBE2I, HSPB2,
AGPAT2, ROBO3, HGS, RFC5, RFC3, MAD2L1P1, CDKN3, FOXQ1, RFC4, CBX5, ME3, KL, MAD2L1, IGF1, WRNIP1, G6PD, PRKDC, B4GALT1, CORT, ERCC6, ANK3, TWIST2, MEOX2, NUP153, RFC1,
HIP1, CAVIN1, KPNA2, H4C8, H4C9, H4C11, H4C12, H4C4, H4C5, H4C15, H4C2, H4C3, H4C6, H4C1, H4C14, H4C16, H4C13, LEMD3, TP53, TRPV2, BCAN, CTRL, HPSE2, SET, PGD,
DNAJA1, MRTFA, SFRP5, ATP6V0A2, PPM1D, PCNT, CTSL, RFC2, SCAI, XPC, DNMT3B, H3-7, H3-3A, H3-3B, HTR1A, AGPS, MYOCD, RAD51, INS, BRD4, BUB1B, GP2, KRT14, EZH2, DDB1,
ACAN, HP, BMP2, HPR, PDX1
